cis-regulatory region sequence-specific DNA binding
Homo sapiens, Harmonizome dataset GO Molecular Function Annotations 2025

Link: http://amigo.geneontology.org/amigo/term/GO:0000987
Set type: molecular function
Association: gene-molecular function associations from curated gene annotations
Measurement: association by literature curation

Genes (1036):
AHR, ANHX, AREG, ARGFX, ARNT2, ARX, ASCL1, ASCL2, ATF3, ATF4, ATF6, ATF6B, ATF7, BACH2, BATF, BATF2, BATF3, BCL11A, BCL11B, BCL6, BCL6B, BHLHE40, BHLHE41, BMAL1, BMAL2,
BPTF, BRIP1, BSX, CALCOCO1, CC2D1A, CC2D1B, CCAR1, CCDC169-SOHLH2, CDX1, CDX2, CDX4, CEBPA, CEBPB, CEBPD, CEBPE, CEBPG, CIART, CLOCK, CPHXL, CPHXL2, CREB1, CREB3L3, CREB3L4, CREM, CRX,
CTCF, CTCFL, DACH1, DACH2, DAND5, DDIT3, DHX36, DHX9, DLX1, DLX2, DLX3, DLX4, DLX5, DLX6, DMRT1, DMRT2, DMRT3, DMRTA1, DMRTA2, DMRTB1, DMRTC1, DMRTC2, DMTF1, DNMT3A, DPRX,
DSCAM, DUX4, E2F1, E2F2, E2F3, E2F4, E2F5, E2F6, E2F7, E2F8, E4F1, EBF1, EBF2, EBF3, EBF4, EEF1D, EGR1, EGR2, EGR3, EGR4, EHF, ELF4, ELK4, ELL, ELL2,
ELL3, ELOF1, EMX1, EMX2, EN1, EN2, EOMES, ERG, ESR1, ESR2, ESRRB, ETS1, ETS2, ETV1, ETV4, EVX1, EVX2, FEZF1, FOS, FOSB, FOSL1, FOSL2, FOXA1, FOXA2, FOXA3,
FOXB1, FOXB2, FOXC1, FOXC2, FOXD1, FOXD2, FOXD3, FOXD4, FOXD4L1, FOXD4L3, FOXD4L4, FOXD4L5, FOXD4L6, FOXE1, FOXE3, FOXF1, FOXF2, FOXH1, FOXI1, FOXI2, FOXI3, FOXJ1, FOXJ2, FOXJ3, FOXK1,
FOXK2, FOXL1, FOXL2, FOXL3, FOXN2, FOXN3, FOXN4, FOXO1, FOXO3, FOXO3B, FOXO4, FOXO6, FOXP1, FOXP2, FOXP3, FOXP4, FOXQ1, FOXS1, GABPA, GATA1, GATA2, GATA3, GATA4, GATA5, GATA6,
GCM1, GCM2, GDNF, GFI1, GFI1B, GLI1, GLI2, GLI3, GLI4, GLIS1, GLIS2, GLIS3, GMEB1, GMEB2, GRHL1, GRHL2, GRHL3, GSC, GSC2, GSX1, GTF2IRD1, GZF1, H2AZ1, H3-3B, HAND1,
HBP1, HDAC1, HDAC4, HDAC5, HDAC6, HDX, HELT, HES2, HES3, HES4, HES5, HES6, HES7, HESX1, HEY1, HEY2, HEYL, HHEX, HIC2, HIF1A, HIF3A, HINFP, HIVEP1, HIVEP2, HIVEP3,
HLF, HMGA1, HMGB2, HNF1A, HNF1B, HNF4G, HNRNPU, HOXA1, HOXA10, HOXA11, HOXA13, HOXA2, HOXA3, HOXA4, HOXA5, HOXA6, HOXA7, HOXA9, HOXB1, HOXB13, HOXB2, HOXB3, HOXB4, HOXB5, HOXB6,
HOXB7, HOXB9, HOXC10, HOXC11, HOXC13, HOXC4, HOXC5, HOXC6, HOXC9, HOXD1, HOXD10, HOXD11, HOXD13, HOXD3, HOXD4, HOXD9, HSD17B4, HSF1, HSF2, HSF4, IKZF1, IKZF2, IKZF3, IKZF4, IKZF5,
INSM1, INSM2, IRF1, IRF2, IRF3, IRF4, IRF5, IRF6, IRF7, IRF8, IRF9, IRX1, IRX2, IRX3, IRX4, IRX5, IRX6, ISL1, ISL2, JDP2, JMJD8, JUN, JUND, KCNH8, KCNIP3,
KDM6A, KDM6B, KLF1, KLF10, KLF11, KLF12, KLF13, KLF14, KLF15, KLF16, KLF17, KLF18, KLF2, KLF3, KLF4, KLF5, KLF6, KLF7, KLF8, KLF9, LEF1, LEUTX, LITAF, LNC-LBCS, LOC122539214,
LRRFIP1, LYL1, MAF, MAFA, MAFB, MAFF, MAFG, MAFK, MAZ, MECOM, MED8, MEF2A, MEF2B, MEF2C, MEF2D, MEIS2, MEOX1, MEOX2, MESP1, MESP2, MGA, MIA3, MITF, MIXL1, MKX,
MLXIP, MLXIPL, MNT, MSGN1, MTA1, MUC1, MXD1, MXD3, MXD4, MXI1, MYB, MYBL1, MYBL2, MYC, MYCL, MYCN, MYF5, MYF6, MYNN, MYOD1, MYOG, MYPOP, MYT1, MZF1, NACC1,
NACC2, NANOG, NANOGP8, NEUROG3, NFAT5, NFATC1, NFATC2, NFATC3, NFATC4, NFE2, NFE2L1, NFE2L2, NFE2L3, NFIA, NFIB, NFIL3, NFIX, NFKB1, NFKB2, NFYA, NFYB, NFYC, NHLH1, NHLH2, NKRF,
NKX1-1, NKX1-2, NKX2-1, NKX2-2, NKX2-3, NKX2-4, NKX2-5, NKX2-6, NKX2-8, NKX3-1, NKX3-2, NKX6-1, NKX6-2, NKX6-3, NLRC5, NOBOX, NOTCH1, NOTCH2, NOTCH4, NOTO, NPAS2, NPAS4, NR1D1, NR1D2, NR1H2,
NR1H3, NR1H4, NR1I2, NR1I3, NR2C1, NR2C2, NR2E1, NR2E3, NR2F1, NR2F2, NR2F6, NR3C1, NR4A1, NR4A2, NR4A3, NR5A1, NR5A2, NRF1, NRIP1, NRL, NSD1, NTN1, NTN3, OGG1, ONECUT1,
ONECUT2, ONECUT3, OTX1, OTX2, OVOL1, OVOL2, OVOL3, PASD1, PATZ1, PAX1, PAX2, PAX3, PAX4, PAX5, PAX6, PAX7, PAX8, PAX9, PDHX, PEDS1, PER1, PGR, PHOX2B, PITX1, PITX2,
PITX3, PLAG1, PLAGL1, POU1F1, POU2F1, POU2F2, POU2F3, POU3F1, POU3F2, POU3F3, POU3F4, POU4F1, POU4F2, POU4F3, POU5F1, POU5F1B, POU5F2, POU6F1, POU6F2, PPARA, PPARD, PPARG, PRDM1, PRDM11, PRDM15,
PRDM16, PRDM4, PRDM5, PROP1, PROX1, PROX2, PRRX1, PRRX2, RARA, RARB, RARG, RAX, RAX2, RBAK-RBAKDN, RBMX, RBPJ, RBPJL, REL, RELA, RELB, REST, RFX1, RFX2, RFX3, RFX4,
RFX5, RFX6, RFX7, RFX8, RNASEH2A, RORA, RORB, RORC, RREB1, RUNX1, RUNX2, RUNX3, RUVBL2, RXRA, SAFB, SARS1, SATB1, SATB2, SCRT1, SCRT2, SIX1, SIX2, SIX3, SIX4, SIX5,
SIX6, SKI, SKIL, SKOR1, SKOR2, SLC25A37, SLC2A4RG, SMAD1, SMAD2, SMAD3, SMAD4, SMAD5, SMAD9, SMIM44, SNAI1, SNAI2, SNAI3, SNAPC3, SNAPC4, SOX1, SOX10, SOX11, SOX12, SOX13, SOX14,
SOX15, SOX17, SOX18, SOX2, SOX21, SOX3, SOX30, SOX4, SOX5, SOX6, SOX7, SOX8, SOX9, SP2, SP3, SP4, SP5, SP6, SP7, SP8, SP9, SPI1, SPIB, SREBF1, SREBF2,
SRF, SRY, ST18, STAT1, STAT2, STAT3, STAT4, STAT5A, STAT5B, STAT6, TAL1, TAL2, TBR1, TBX1, TBX10, TBX15, TBX18, TBX19, TBX2, TBX20, TBX21, TBX22, TBX3, TBX4, TBX5,
TBX6, TBXT, TCF12, TCF7, TCF7L1, TCF7L2, TCFL5, TEAD1, TEAD2, TEAD3, TEAD4, TEF, TET1, TET3, TFAP2A, TFAP2B, TFAP2C, TFAP4, TFCP2, TFCP2L1, TFE3, TFEB, TFEC, TGIF1, THAP1,
THAP11, THRA, THRAP3, THRB, TIPARP, TOP1, TP53, TP63, TP73, TPRX2, TWIST1, UBP1, UHRF1, USF1, USF2, UTY, VAX1, VAX2, VDR, VENTX, WBP2, WIZ, WT1, XBP1, YY1,
YY2, ZBED1, ZBTB1, ZBTB11, ZBTB12, ZBTB14, ZBTB16, ZBTB17, ZBTB2, ZBTB20, ZBTB22, ZBTB24, ZBTB25, ZBTB26, ZBTB32, ZBTB33, ZBTB34, ZBTB35, ZBTB37, ZBTB38, ZBTB39, ZBTB4, ZBTB41, ZBTB43, ZBTB45,
ZBTB48, ZBTB49, ZBTB6, ZBTB7A, ZBTB7B, ZBTB7C, ZBTB8A, ZBTB9, ZEB1, ZEB2, ZFAT, ZFHX2, ZFHX3, ZFHX4, ZFP1, ZFP14, ZFP2, ZFP28, ZFP30, ZFP42, ZFP82, ZFP92, ZFPM1, ZFX, ZFY,
ZGPAT, ZIC1, ZIC2, ZIC3, ZIC4, ZIC5, ZIK1, ZIM3, ZKSCAN1, ZKSCAN2, ZKSCAN3, ZKSCAN4, ZKSCAN5, ZKSCAN7, ZKSCAN8, ZNF100, ZNF114, ZNF117, ZNF12, ZNF121, ZNF132, ZNF134, ZNF135, ZNF136, ZNF138,
ZNF140, ZNF141, ZNF143, ZNF146, ZNF148, ZNF154, ZNF16, ZNF160, ZNF165, ZNF17, ZNF174, ZNF18, ZNF181, ZNF184, ZNF189, ZNF195, ZNF202, ZNF205, ZNF211, ZNF212, ZNF213, ZNF215, ZNF217, ZNF219, ZNF221,
ZNF23, ZNF232, ZNF236, ZNF239, ZNF24, ZNF250, ZNF251, ZNF253, ZNF254, ZNF256, ZNF257, ZNF260, ZNF263, ZNF273, ZNF274, ZNF275, ZNF28, ZNF280A, ZNF280B, ZNF280C, ZNF280D, ZNF281, ZNF283, ZNF284, ZNF286A,
ZNF287, ZNF296, ZNF30, ZNF300, ZNF302, ZNF304, ZNF311, ZNF317, ZNF32, ZNF320, ZNF322, ZNF324, ZNF324B, ZNF329, ZNF331, ZNF333, ZNF334, ZNF335, ZNF34, ZNF341, ZNF345, ZNF347, ZNF350, ZNF354A, ZNF354B,
ZNF354C, ZNF358, ZNF362, ZNF366, ZNF367, ZNF37A, ZNF382, ZNF383, ZNF394, ZNF395, ZNF396, ZNF397, ZNF410, ZNF415, ZNF416, ZNF417, ZNF418, ZNF419, ZNF420, ZNF423, ZNF426, ZNF429, ZNF430, ZNF431, ZNF444,
ZNF446, ZNF449, ZNF454, ZNF460, ZNF461, ZNF467, ZNF470, ZNF471, ZNF479, ZNF480, ZNF483, ZNF485, ZNF486, ZNF490, ZNF492, ZNF496, ZNF497, ZNF500, ZNF501, ZNF502, ZNF506, ZNF514, ZNF516, ZNF519, ZNF524,
ZNF527, ZNF528, ZNF530, ZNF534, ZNF536, ZNF540, ZNF543, ZNF546, ZNF547, ZNF548, ZNF549, ZNF551, ZNF552, ZNF561, ZNF562, ZNF564, ZNF565, ZNF567, ZNF568, ZNF569, ZNF570, ZNF571, ZNF572, ZNF573, ZNF575,
ZNF577, ZNF578, ZNF580, ZNF581, ZNF583, ZNF584, ZNF586, ZNF587, ZNF595, ZNF597, ZNF607, ZNF610, ZNF611, ZNF613, ZNF616, ZNF621, ZNF623, ZNF624, ZNF626, ZNF628, ZNF630, ZNF639, ZNF644, ZNF646, ZNF648,
ZNF649, ZNF655, ZNF66, ZNF660, ZNF662, ZNF664, ZNF665, ZNF667, ZNF670, ZNF671, ZNF675, ZNF676, ZNF677, ZNF678, ZNF679, ZNF680, ZNF681, ZNF682, ZNF683, ZNF689, ZNF691, ZNF692, ZNF695, ZNF697, ZNF699,
ZNF7, ZNF701, ZNF704, ZNF707, ZNF71, ZNF710, ZNF711, ZNF713, ZNF714, ZNF716, ZNF718, ZNF723, ZNF724, ZNF727, ZNF728, ZNF730, ZNF732, ZNF735, ZNF736, ZNF737, ZNF74, ZNF740, ZNF746, ZNF750, ZNF75D,
ZNF76, ZNF761, ZNF763, ZNF765, ZNF766, ZNF772, ZNF773, ZNF774, ZNF775, ZNF776, ZNF777, ZNF780A, ZNF780B, ZNF784, ZNF789, ZNF790, ZNF792, ZNF793, ZNF8, ZNF805, ZNF81, ZNF813, ZNF816, ZNF821, ZNF829,
ZNF83, ZNF835, ZNF837, ZNF85, ZNF852, ZNF853, ZNF860, ZNF865, ZNF879, ZNF880, ZNF883, ZNF888, ZNF892, ZNF90, ZNF92, ZNF93, ZNF98, ZSCAN1, ZSCAN10, ZSCAN12, ZSCAN16, ZSCAN18, ZSCAN20, ZSCAN21, ZSCAN22,
ZSCAN23, ZSCAN25, ZSCAN26, ZSCAN29, ZSCAN30, ZSCAN32, ZSCAN4, ZSCAN5A, ZSCAN5B, ZSCAN5C, ZSCAN9
